Set: Thyroiditis
Species: Homo sapiens
Database: Harmonizome dataset DisGeNET Gene-Disease Associations
Description: Updating to more specific UMLS_CUI from C0029495 to C0040147. (Human Disease Ontology, DOID_7166)
Link: https://www.disgenet.org/browser/0/1/0/C0040147
Set type: disease
Association: gene-disease associations curated from genetic association studies
Measurement: genetic association by data aggregation from genome-wide association and other genetic association studies

Genes (94):
ACAD8 ADA AFP AKT1 ATN1 BAX BRAF CALR CASP10 CCL2 CD274 CD80 CDC25B CHD7 CRP CTLA4 CXCL10 CXCR4 DCLRE1C EDN1 EDNRA ERBB2 ETS1 FAS FASLG
FOXP3 GAS6 GPR35 H2AC18 H2AC19 H2AC20 HLA-B HLA-DQA1 HLA-DQB1 HLA-DRB1 HLA-DRB4 HMGB1 ICAM1 IL10 IL17A IL18 IL2RA IL2RG IL4 IL7R ISG20 ITCH LIG4 MECP2 MST1
MT-CO1 MT-CO2 MT-CO3 MT-ND1 MT-ND4 MT-ND5 MT-ND6 MYD88 NLRP1 PDCD1 PIK3CA PIK3CB PIK3CD PIK3CG PRDX1 PRKCD PTCH1 PTEN PTH PTPN22 RAG1 RAG2 RASGRP1 RBM45 RET
RNF112 RPL37 RPS19 RPS6KA3 SELL SSB STAT1 STAT3 TBX2 TCF4 TG THRB TLR2 TP53 TPO TRIM21 TSHR VEGFA ZFAT
